# PMC2876079-1471-2407-10-165-S1.XLS-UP In EPI-Unnamed 1

Organism: Homo sapiens
Source: Enrichr library Rummagene signatures
Set type: gene sets mined from supplementary tables of open-access papers
Resource: https://rummagene.com/

Labelled up (168):
ABCC4, ACP3, ACSL3, ADGRG1, AGR2, ALCAM, AMD1, ANXA3, APMAP, APRT, AQP3, ARHGAP8, ATP2C1, ATP2C2, ATP6V0E2, ATP8A1, AZGP1, BACE2, BBS4, CACNA1D, CANT1, CD24, CDH1, CDK10, CDK19,
CLCN3, CLDN8, CNDP2, COL9A2, CREB3L1, CSGALNACT1, CUX2, DBI, DDAH1, DHCR24, DPP4, DSG2, DSP, EFNA1, EGR1, ELF3, ELL3, ENTPD6, ENTREP1, EPCAM, EPS8L1, EPS8L2, ERG, ESRP2, FAM111A,
FAM174B, FAT1, FBP1, FGFR3, FKBP11, FNBP1L, FOSB, FXYD3, GALNT3, GALNT7, GDF15, GFPT1, GGT1, GGT2P, GGT3P, GGTLC1, GGTLC2, GGTLC3, GLO1, GMDS, GMPR, GOLM1, GREB1, GRHL2, H2AC18,
H2AC19, H2AC25, H2AC4, H2AC8, H2BC5, HES1, HGD, HOXA9, HPN, IQGAP2, IRX4, KCNN2, KCNN4, KCNS3, KIF5C, KLK1, KRT18, LPAR2, MARCKSL1, MB, MCCC2, MICAL2, MLPH, MSMB, MYBPC1,
MYO5C, MYO6, MYRIP, NANS, NCAPD3, NDRG1, NEDD4L, NET1, NFIB, NKX3-1, NUDT4, OAZ3, P4HB, PDLIM5, PLA1A, PPM1H, PPP2R2A, PRR15L, PTPRF, RAP1GAP, RBM47, RDH11, RETREG2, RPL36, RPS2,
RTN1, SEC23B, SEMA3F, SFN, SH3BP4, SHTN1, SLC19A1, SLC39A6, SLC4A4, SLC7A1, SMCO4, SORD, SOX4, SPDEF, SPINT2, SPOCK1, SPON2, STAP2, STEAP1, STEAP1B, STK39, SYNGR2, TACSTD2, TFAP2A, TFF1,
TM4SF1, TMC5, TMED3, TMED9, TMSB15A, TNFSF10, TPD52, TRIB1, TRIB3, TRPV6, TSPAN8, TTLL12, UAP1, UBE2J1, WT1, WWC1, YIPF1, ZNF880

Study: PMC2876079
